Gene set: insulin resistance; metabolic syndrome x
Species: Homo sapiens
Database: Harmonizome dataset GAD Gene-Disease Associations
Description: disease cluster belonging to disease group metabolic (Genetic Association Database)
Set type: disease
Association: gene-disease associations curated from genetic association studies
Measurement: genetic association by data aggregation from genome-wide association and other genetic association studies

Genes (13):
- PPARG (peroxisome proliferator activated receptor gamma)
- ACSL1 (acyl-CoA synthetase long chain family member 1)
- MTHFR (methylenetetrahydrofolate reductase)
- STEAP4 (STEAP4 metalloreductase)
- MTTP (microsomal triglyceride transfer protein)
- ICAM1 (intercellular adhesion molecule 1)
- CRP (C-reactive protein)
- TFAM (transcription factor A, mitochondrial)
- G6PC2 (glucose-6-phosphatase catalytic subunit 2)
- ADRB3 (adrenoceptor beta 3)
- AKT1 (AKT serine/threonine kinase 1)
- PPARGC1A (PPARG coactivator 1 alpha)
- PTPN1 (protein tyrosine phosphatase non-receptor type 1)
